GO term: lens placode formation involved in camera-type eye formation
Species: Homo sapiens
Database: Gene Ontology annotations
Description: Establishment and formation of the optic placode, paired ectodermal placodes that become invaginated to form the embryonic lens vesicles.
Identifier: GO:0046619
Synonyms: optic placode formation in camera-type eye; optic placode formation involved in camera-style eye
Parent terms: is a lens placode formation; part of embryonic camera-type eye formation
Aspect: biological process
Evidence codes: IEA electronic annotation; ISS sequence or structural similarity

Genes annotated directly (1):
- PROX1 (prospero homeobox 1): involved in, IEA; ISS PMID:11850194
